OTC
Homo sapiens, Harmonizome dataset Pathway Commons Protein-Protein Interactions

ornithine carbamoyltransferase. This nuclear gene encodes a mitochondrial matrix enzyme. Missense, nonsense, and frameshift mutations in this enzyme lead to ornithine transcarbamylase deficiency, which causes hyperammonemia. Since the gene for this enzyme maps close to that for Duchenne muscular dystrophy, it may play a role in that disease also. [provided by RefSeq, Jul 2008] (NCBI Entrez Gene Database, 5009)

Link: http://www.ncbi.nlm.nih.gov/gene/5009
Set type: interacting protein
Association: protein-protein associations from low-throughput or high-throughput protein-protein interaction data
Measurement: association by data aggregation

Genes (2):
TOMM20 HNF4A
